# PRKCA (protein kinase C alpha)

Organism: Homo sapiens
Source: KEA3, ARCHS4.coexp library
Content: genes co-expressed with the kinase across public RNA-seq samples

Co-expressed genes (300):
ABAT, ABCA2, ABR, ACSL6, ADAM22, ADAM9, ADCY1, ADCYAP1R1, ADD1, ADGRB2, ADGRB3, AFAP1, AGAP1, AHCYL1, AK5, AKAP11, AKT3, AMER2, ANK2, ANKRD52, AP2B1, APBA1, APC, AQP4, ARHGAP21,
ARHGAP35, ARHGEF12, ARHGEF25, ARHGEF4, ARHGEF9, ARNT2, ASAP1, ASPNAT, ATP1A2, ATP1A3, ATP1B2, ATP2B2, ATP2B3, ATP2B4, ATP9A, B3GAT1, BACE1, BRSK1, BSN, CADM2, CADM3, CALM3, CAMK2A, CAMK2N1, CD99L2,
CDC42BPA, CEND1, CHL1, CHST3, CIT, CLASP2, CLCN4, CLIP3, CLSTN1, CNTN1, CNTNAP1, CORO2B, CPLX2, CRIM1, CSPG5, CTIF, CTNND2, DAAM2, DCBLD2, DCLK2, DDAH1, DENND5B, DIRAS2, DKK3, DLG2,
DLG4, DLGAP1, DNAJC6, DNM1, DNM3, DOCK3, DOK6, DPYSL2, DST, DTNA, DYNC1H1, ELFN2, ETV5, FAIM2, FAM168A, FAM171B, FGF1, FMN2, FMNL2, FN1, FRMD6, FRMPD4, FUT9, GABBR1, GABBR2,
GABRA4, GABRG1, GALNT10, GAS7, GDI1, GFAP, GNAO1, GPR158, GPRC5B, GRIA1, GRIN1, GRIN2A, GRIN2B, GRM5, HEPN1, HIPK2, HPCAL4, HSPA12A, IDS, IL6ST, IRAG1, JPH4, KALRN, KCNA2, KCNB1,
KCNJ10, KCNJ9, KCNMA1, KCNT1, KIAA1549L, KIDINS220, KIF1A, KIF1B, KIF3C, KIF5A, LGI3, LONRF2, LOXL2, LRP1, LRP1B, LRP4, LSAMP, LYNX1, MACF1, MAP1A, MAP2, MAP4, MAP4K4, MAPK8IP1, MAPK8IP2,
MAPT, MBP, MEGF8, MGAT5B, MICAL2, MOBP, MPRIP, MTCL1, MTCL2, MTSS2, MTURN, MXRA7, MYCBP2, MYLK, MYO5A, MYT1L, NACC2, NALCN, NAPB, NCDN, NCS1, NDRG2, NDRG4, NDST1, NFASC,
NFIA, NFIB, NFIX, NGEF, NIPAL3, NLGN2, NPTXR, NRCAM, NRXN2, NSF, NT5E, NTM, NTRK3, OLFM1, OPCML, PACSIN1, PCDHGC3, PDE1C, PEG3, PEX5L, PHF24, PHYHIP, PI4KA, PIP4K2B, PIP5K1C,
PJA2, PKD1, PLCB1, PLEKHB1, PNMA2, PNMA8B, PPP2R2B, PPP2R2C, PPP3CA, PPP3R1, PREPL, PRKAR1B, PSD, PSD2, PSD3, PTPN11, PTPRZ1, QKI, RAB6B, RANBP3L, RAPGEF4, RAPGEF5, RASGRF2, RBFOX1, RIMS3,
RNF112, ROCK2, RPH3A, RTN4, RUSC2, SCAMP5, SCD5, SCN2A, SCN8A, SCRN1, SEPTIN3, SEPTIN5, SEPTIN8, SEZ6L, SGIP1, SHC3, SHISAL1, SLC17A7, SLC1A2, SLC1A3, SLC24A2, SLC35F1, SLC4A10, SLC6A1, SLC6A17,
SNAP91, SNCB, SNPH, SORT1, SPARCL1, SPIRE1, SPOCK1, SPTAN1, SPTBN1, SRGAP2C, ST8SIA5, STX1A, STX1B, STXBP1, SV2A, SV2B, SYN1, SYN2, SYNE1, SYNJ2, SYP, SYT11, TANC2, TAOK1, TEAD1,
THRA, THY1, TIMP2, TMEM151B, TMOD2, TNPO2, TOM1L2, TPPP, TRAM2, TRIM2, TRIO, TSPAN7, TUB, UNC13A, UNC80, USP22, WASF3, WDFY3, WSB2, YWHAG, ZBTB4, ZC3H7B, ZCCHC24, ZHX3, ZNF365
